# increased susceptibility to weight gain

Organism: Mus musculus (genes given as human orthologs)
Source: Harmonizome dataset MPO Gene-Phenotype Associations
Set type: phenotype
Association: gene-phenotype associations from phenotyping studies of knockout mice
Measurement: association by various assays depending on phenotype

greater increase in body weight over time when compared to the average increase in weight on the same diet, with equal energy (calorie) intake (Mammalian Phenotype Ontology, MP_0005455)

Genes (87):
TLR5, TNF, PPARGC1A, SELENOM, TUB, PHB2, GPR26, PTGS2, CLOCK, APOC3, MMP19, NTRK2, CARTPT, ADIPOQ, HRH3, MC4R, POMC, DRD3, OSMR, FTO, CYP19A1, CBL, OMA1, NPY5R, GPBAR1,
NHLH2, BBS12, ZC3H4, BBS4, BCO1, HTR2C, MC3R, GHRHR, PYY, SST, NPY6RP, ATXN2, LTA, CTF1, LEPR, PRLHR, SIRT3, NCOR2, CSPG4, IL18, NMUR2, MGAT4A, ZEB1, PPARA, MECP2,
IL1R1, CCL13, SLC30A8, CELF4, CCDC80, HDC, FFAR4, FOXO1, PCSK1, UBB, BDNF, MRAP2, CPT1C, PPP1R3A, ADIPOR1, WRN, RAPGEF3, HCRT, SQSTM1, FABP2, ADRB3, APOE, SAT1, ASIP, NOS3,
DDIT3, ZMPSTE24, KDM3A, ADRA1B, PRLH, PRKAB2, SIM1, ALMS1, LDLR, PROX1, NPBWR1, TP53INP1

Link: http://www.informatics.jax.org/searches/Phat.cgi?id=MP:0005455
